Compound: primaquine diphosphate
Species: Homo sapiens
Database: DSigDB
Evidence: PubChem bioassay activity

Targets (3):
- TDP1 (tyrosyl-DNA phosphodiesterase 1): Potency 7.1767 uM
- THRB (thyroid hormone receptor beta): Potency 22.3872 uM
- USP1 (ubiquitin specific peptidase 1): Potency 39.8107 uM
